Organism: Homo sapiens
Source: Human Phenotype Ontology gene annotations

Genes with this phenotype in their diseases (43):
- ABCA4 (ATP binding cassette subfamily A member 4): Cone rod dystrophy (ORPHA:1872, occasional)
- ABCC6 (ATP binding cassette subfamily C member 6): Pseudoxanthoma elasticum (ORPHA:758, occasional)
- ADAM9 (ADAM metallopeptidase domain 9): Cone rod dystrophy (ORPHA:1872, occasional)
- AIPL1 (AIP like 1 HSP90 co-chaperone): Cone rod dystrophy (ORPHA:1872, occasional)
- ATF6 (activating transcription factor 6): Cone rod dystrophy (ORPHA:1872, occasional)
- ATP1A2 (ATPase Na+/K+ transporting subunit alpha 2): Familial or sporadic hemiplegic migraine (ORPHA:569, frequent)
- BEST1 (bestrophin 1): Best vitelliform macular dystrophy (ORPHA:1243, very frequent)
- CACNA1A (calcium voltage-gated channel subunit alpha1 A): Familial or sporadic hemiplegic migraine (ORPHA:569, frequent)
- CACNA1F (calcium voltage-gated channel subunit alpha1 F): Cone rod dystrophy (ORPHA:1872, occasional)
- CACNA2D4 (calcium voltage-gated channel auxiliary subunit alpha2delta 4): Cone rod dystrophy (ORPHA:1872, occasional)
- CDHR1 (cadherin related family member 1): Cone rod dystrophy (ORPHA:1872, occasional)
- CFAP410 (cilia and flagella associated protein 410): Cone rod dystrophy (ORPHA:1872, occasional)
- CFAP418 (cilia and flagella associated protein 418): Cone rod dystrophy (ORPHA:1872, occasional)
- CFH (complement factor H): Autosomal dominant drusen (ORPHA:75376, frequent)
- CFI (complement factor I): Autosomal dominant drusen (ORPHA:75376, frequent)
- CNGA3 (cyclic nucleotide gated channel subunit alpha 3): Cone rod dystrophy (ORPHA:1872, occasional)
- CRX (cone-rod homeobox): Cone rod dystrophy (ORPHA:1872, occasional); cone-rod dystrophy 2 (OMIM:120970, 1/1)
- DRAM2 (DNA damage regulated autophagy modulator 2): Cone rod dystrophy (ORPHA:1872, occasional)
- EFEMP1 (EGF-like fibulin extracellular matrix protein 1): Autosomal dominant drusen (ORPHA:75376, frequent)
- ENPP1 (ectonucleotide pyrophosphatase/phosphodiesterase 1): Pseudoxanthoma elasticum (ORPHA:758, occasional)
- FSD1L (fibronectin type III and SPRY domain containing 1 like): Cone rod dystrophy (ORPHA:1872, occasional)
- GUCA1A (guanylate cyclase activator 1A): Cone rod dystrophy (ORPHA:1872, occasional)
- GUCY2D (guanylate cyclase 2D, retinal): Cone rod dystrophy (ORPHA:1872, occasional)
- MFSD8 (major facilitator superfamily domain containing 8): Cone rod dystrophy (ORPHA:1872, occasional)
- NMNAT1 (nicotinamide nucleotide adenylyltransferase 1): Cone rod dystrophy (ORPHA:1872, occasional)
- OPN1LW (opsin 1, long wave sensitive): Cone rod dystrophy (ORPHA:1872, occasional)
- OPN1MW (opsin 1, medium wave sensitive): Cone rod dystrophy (ORPHA:1872, occasional)
- PITPNM3 (PITPNM family member 3): Cone rod dystrophy (ORPHA:1872, occasional)
- POC1B (POC1 centriolar protein B): Cone rod dystrophy (ORPHA:1872, occasional)
- PROM1 (prominin 1): Cone rod dystrophy (ORPHA:1872, occasional)
- PRPH2 (peripherin 2): Cone rod dystrophy (ORPHA:1872, occasional); vitelliform macular dystrophy 3 (OMIM:608161, 1/1); patterned macular dystrophy 1 (OMIM:169150, occasional)
- PRRT2 (proline rich transmembrane protein 2): Familial or sporadic hemiplegic migraine (ORPHA:569, frequent)
- RAB28 (RAB28, member RAS oncogene family): Cone rod dystrophy (ORPHA:1872, occasional)
- RAX2 (retina and anterior neural fold homeobox 2): Cone rod dystrophy (ORPHA:1872, occasional)
- RIMS1 (regulating synaptic membrane exocytosis 1): Cone rod dystrophy (ORPHA:1872, occasional)
- RPGR (retinitis pigmentosa GTPase regulator): Cone rod dystrophy (ORPHA:1872, occasional)
- RPGRIP1 (RPGR interacting protein 1): Cone rod dystrophy (ORPHA:1872, occasional)
- SCN1A (sodium voltage-gated channel alpha subunit 1): Familial or sporadic hemiplegic migraine (ORPHA:569, frequent)
- SEMA4A (semaphorin 4A): Cone rod dystrophy (ORPHA:1872, occasional)
- TLCD3B (TLC domain containing 3B): Cone rod dystrophy (ORPHA:1872, occasional)
- TTLL5 (tubulin tyrosine ligase like 5): Cone rod dystrophy (ORPHA:1872, occasional)
- UBAP1L (ubiquitin associated protein 1 like): Cone rod dystrophy (ORPHA:1872, occasional)
- UNC119 (unc-119 lipid binding chaperone): Cone rod dystrophy (ORPHA:1872, occasional)

Phenotype: Metamorphopsia
A visual anomaly in which images appear distorted. A grid of straight lines appears wavy and parts of the grid may appear blank.
Identifier: HP:0012508
Parent terms: is a Abnormality of vision
